GO term: histone H3R2 demethylase activity
Species: Arabidopsis thaliana
Database: Gene Ontology annotations
Description: Catalysis of the removal of the methyl group from a modified arginine residue at position 2 of the histone H3 protein. This is a dioxygenase reaction that is dependent on Fe(II) and 2-oxoglutarate.
Identifier: GO:0033746
Synonyms: histone demethylase activity (H3-R2 specific); histone H3-methyl-arginine-2 demethylase activity; histone H3-R2 demethylase activity; histone H3R2me demethylase activity
Parent terms: is a 2-oxoglutarate-dependent dioxygenase activity; is a histone H3 demethylase activity
Aspect: molecular function
Evidence codes: IDA direct assay

Genes annotated directly (1):
- AT5G63080 (2-oxoglutarate (2OG) and Fe(II)-dependent oxygenase superfamily protein): enables, IDA PMID:22483719
